# mets affect on macrophage differentiation

Organism: Homo sapiens
Source: Harmonizome dataset Biocarta Pathways
Set type: pathway
Association: protein-pathway associations from curated pathways
Measurement: association by literature curation

Genes (18):
HDAC5, E2F4, CSF1R, RBL1, ETV3, E2F1, ETS1, NCOR2, HRAS, CSF1, JUN, ETS2, SIN3A, DDX20, SIN3B, FOS, HDAC2, RBL2

Link: http://cgap.nci.nih.gov/Pathways/BioCarta/h_etsPathway
